Organism: Gallus gallus
Source: Gene Ontology annotations
Aspect: biological process
Evidence codes: IEA electronic annotation

Genes annotated directly (2):
- PRICKLE1 (prickle planar cell polarity protein 1): involved in, IEA
- STAT1 (signal transducer and activator of transcription 1): involved in, IEA

Further genes annotated to more specific terms (33):
- PKD1 (polycystin 1, transient receptor potential channel interacting)
- NOG (noggin)
- OSR1 (odd-skipped related transciption factor 1)
- HS3ST3A1 (heparan sulfate-glucosamine 3-sulfotransferase 3B1)
- A0A8V1A7R6
- FGF1 (fibroblast growth factor 1)
- AQP1 (aquaporin 1)
- IRX1 (iroquois homeobox 1)
- HES1 (hes family bHLH transcription factor 1)
- GREM1 (gremlin 1, DAN family BMP antagonist)
- LGR4 (leucine rich repeat containing G protein-coupled receptor 4)
- IRX2 (iroquois homeobox 2)
- WNT11 (Wnt family member 11)
- TMEM59L (transmembrane protein 59 like)
- JAG1 (jagged canonical Notch ligand 1)
- HEYL (hes related family bHLH transcription factor with YRPW motif like)
- GATA3 (GATA binding protein 3)
- PAX2 (paired box 2)
- TCF21 (transcription factor 21)
- GDNF (glial cell derived neurotrophic factor)
- HNF1B (HNF1 homeobox B)
- LHX1 (LIM homeobox 1)
- COL4A1 (collagen type IV alpha 1 chain)
- WT1 (Wilms tumor 1)
- NOTCH2 (notch 2)
- KIF26B (kinesin family member 26B)
- WNK4 (WNK lysine deficient protein kinase 4)
- NOTCH1 (notch 1)
- POU3F3 (POU class 3 homeobox 3)
- BMP4 (bone morphogenetic protein 4)
- SOX9 (SRY-box 9)
- KLHL3 (kelch like family member 3)
- DLL1 (delta like canonical Notch ligand 1)

GO term: renal tubule development
The progression of the renal tubule over time from its formation to the mature form. A renal tubule is a tube that filters, re-absorbs and secretes substances to rid an organism of waste and to play a role in fluid homeostasis.
Identifier: GO:0061326
Parent terms: is a tube development; is a epithelium development; part of renal system development
Child terms with annotated genes: renal tubule morphogenesis (25); nephron tubule development (32)
